Organism: Caenorhabditis elegans
Source: WormBase anatomy annotations
Further genes annotated only to more specific terms: 1696

Genes expressed here (2):
- pkc-1 (Protein kinase C;Protein kinase C-like 1B): WBPaper00001919
- skn-1 (BZIP domain-containing protein;Protein skinhead-1): WBPaper00051176

Structure: dorsal ganglion
ganglion that lies beside the nerve ring in the head. It contains neuron cell bodies that send their neuronal processes into the ring and longitudinal nerves, but form no local neuropil separate from the nerve ring. The dorsal ganglion is in close contact with the dorsal hypodermal cord.
Identifier: WBbt:0005214
Parent terms: is a head ganglion
Child terms with annotated genes: RID (643); ALA (643); URXR (359); URXL (471); CEPDR (346); CEPDL (442)
